microRNA set: GO0006637 acyl coa metabolic process
Species: Mus musculus
Database: miEAA, miRWalk GO mature

microRNAs (8):
- mmu-miR-136-5p
- mmu-miR-15a-5p
- mmu-miR-17-5p
- mmu-miR-26a-5p
- mmu-miR-324-3p
- mmu-miR-362-5p
- mmu-miR-758-3p
- mmu-miR-7b-5p
